# Duodenal atresia

Organism: Homo sapiens
Source: DisGeNET, all sources
Class: Congenital Abnormality

Score 0.1 to 0.3 (36):
FOXF1 BUB1 BUB1B CENPF FBN2 FGF8 FGFR1 FLI1 GAS1 GLI2 GUCY2C MYCN NODAL PTCH1 SALL1 SHH SIX3 CRIPTO TGIF1 ZIC2 FOXH1 BUB3 TRIP13 CEP57 SEMA3E
MYCNOS PIGN RTTN DLL1 CDON SUFU RFWD3 CHD7 PORCN DISP1 RFX6

Score below 0.1, mostly text-mined (3):
- FGF10 (fibroblast growth factor 10)
- FGFR2 (fibroblast growth factor receptor 2)
- HNF1B (HNF1 homeobox B)

UMLS: C0266174
